Organism: Homo sapiens
Source: Harmonizome dataset CTD Gene-Chemical Interactions
Set type: chemical
Association: gene-chemical associations by manual literature curation
Measurement: association by literature curation

Genes (7):
GCG, PDE5A, GATA4, MAPK3, G6PD, MAPK1, BCL2

Gene list: tadalafil
Link: http://ctdbase.org/detail.go?type=chem&acc=C429886
